Organism: Homo sapiens
Source: Harmonizome dataset COMPARTMENTS Text-mining Protein Localization Evidence Scores
Set type: cellular component
Association: protein-cellular component associations from automated text-mining of biomedical literature
Measurement: association by text-mining

Genes (445):
FBN1, TTR, IAPP, COL7A1, PRNP, FN1, DCN, FBN2, SAA1, MFAP2, APCS, B2M, LYZ, ELN, BGN, LUM, FMOD, LTBP2, SAA2, LTBP1, LTBP3, IGKV1-17, INS, MFAP5, EMILIN1,
COL1A2, ITM2B, KERA, LOX, COL5A1, BMP1, FBLN5, FBN3, TGFB1, TNC, MMP1, CST3, APOE, APP, MAPT, ACAN, APOC2, LTBP4, VCAN, TNXA, TNXB, ALB, OPTC, HTT, COL2A1,
APOA1, EFEMP2, COL1A1, GSN, EMILIN2, MMP2, THUMPD1, FBLN2, APOA2, COL3A1, ACHE, VWF, MATN1, PMEL, ALPL, COMP, MBTPS2, SPP1, ALPG, ALPP, CD44, SEBOX, THBS2, PHF6, MMP13,
IGLV7-43, COL6A1, MMP9, CSN1S1, CSTB, AGER, COL14A1, CALCA, NID1, LOXL1, MFAP4, COL11A1, REG1A, ADAMTS10, COL12A1, CD79A, COL11A2, COL6A3, MSMB, MKX, COL11A2P1, FBLN1, FTL, FTH1, SAA4,
SDC2, SPARC, TGFBI, TIMP1, P3H1, MATN2, GCG, FBL, LALBA, TSPO, COL5A2, MMP14, BCHE, LPA, SNCB, COL9A2, PCOLCE, COL6A2, ADAMTSL4, ATXN3, PSEN1, CRTAP, SFTPC, CRYAB, ADAMTSL2,
ACYP2, ACYP1, VCL, COL9A1, YWHAQ, SERPINH1, FURIN, BGLAP, IDE, DSPP, COL25A1, DPT, MATN3, MMP8, ITGA2, FGF2, ACP3, CSN3, PABPN1, COL5A3, MFAP1, FBLL1, EFEMP1, MMP3, COL17A1,
IBSP, B3GNT7, ADAMTS2, TIMP2, PLG, PPIB, HMGB1, PRND, RARA, XPNPEP1, DLEU1, IGHV3-30, TECTB, PI3, COL9A3, TRIM6-TRIM34, TRIM34, DEFA6, TLL1, IL1B, EPYC, MME, ELANE, MATN4, DSP,
THBS1, SNCG, C1S, HSPA4, ITGBL1, HLA-DPB2, BACE1, TNMD, CTSK, CD68, MYO18A, FKBP10, HDX, REG3A, LAX1, ADAMTSL5, C2CD4B, NDUFB11, CST4, OGN, CD36, TNF, CLU, NPPA, B3GAT1,
MEPE, TCERG1, RIN2, AMELX, PROS2P, ZNF469, SCARB1, PLOD2, GP6, AMELY, COL19A1, GDF5, TSKU, SOD2, ADAMTS17, GFAP, MMP12, GRHL1, SCARB2, TGFB2, ZP1, MMRN1, MGAM, F8, BMP10,
MFAP3, IL6, MATK, TPM1, RUNX2, IVD, HNRNPC, IVL, KHK, LAMB2, CRP, RNASE1, COL6A6, ITGB1, SYP, ENO2, IL1A, RNASEH2A, GDF11, CSTA, ODAM, PLAT, MESP1, C1QTNF5, P3H2,
SNCA, ZP4, DDR2, CHST6, TC2N, PRSS58, CLPB, ITGB4, HEBP1, C1orf167, CHAD, MYOC, TTN, FYRD1, TGM2, HNRNPDL, MFGE8, CSNK2B, ITGA5, CTSB, LOXL3, PRSS1, FPR2, CEACAM16, PSEN2,
MB, PTPRN2, GREM2, CCL2, CHST5, C1R, SERPINB1, CMAS, LECT2, TGFB3, PTH, CTSD, CYCS, CA2, MSTN, MEFV, IGLV6-57, RGPD3, FLG, LATS1, TNS1, MMP25, RANBP2, BMP2, THOP1,
GPR18, PLOD1, ITGB7, ITGB8, ITGB6, TYRP1, FREM1, IFITM5, SRC, CRYGS, NCF4, COL22A1, CD34, DDX47, EDA, ALDH3A1, COL21A1, AP1G1, BCAN, SOX9, COL6A5, PTPN13, ZP2, TNK2, A2M,
CD47, SDC4, ITGB2, FGA, TWSG1, SDC1, SERPINF1, PXN, HSPG2, SP7, SSNA1, PCOLCE2, OMD, LOXL2, CASP3, TECTA, IGF1, NGF, KRT3, FRAS1, LAMC2, MBP, IFI44L, SCUBE1, TGFBR2,
HSPD1, CDK5, OLFM3, SBK1, FGF1, LAMA1, DLEU2L, COL24A1, GSK3B, KRT12, CAT, TJP1, ITM2C, F3, GNPNAT1, FERMT1, QPCT, GDF7, TAGLN, PDGFB, C3, PRELP, F13A1, PALM2AKAP2, THBS4,
BMP7, C1QA, COL27A1, B4GALT7, COL18A1, GNPDA1, ACTG1, TFDP3, ACE, VSX1, CRYGD, OLFML3, SCUBE2, MMP7, GAPDH, CHRD, MMD, OTOG, PHEX, CD200, FOXL2, BMP5, PROK1, STK10, CNTNAP2,
PAPLN, ANGPTL1, STRBP, ADGRE5, CILP2, KIR2DL4, NUDT9, SLC44A2, PDPN, CILP, TGFBR1, SEMA4B, ZBTB14, NRP2, TNRC6A, SOX18, SNRPN, ATP6V0A2, FAXDC2, BLOC1S6, BMP4, NCALD, UGP2, GREM1, F9,
DAND5, BCKDHA, YBX1, SMAD3, RAB31, TNFAIP6, CA8, PEG10, CHIA, TCHH, SEMA3C, ATRN, PKD1P6, SHF, NOTCH1, FNDC3A, CNGA3, DLX1, HLA-DOB, HLA-DPB1

Gene list: fibril
Extracellular matrix material consisting of polysaccharides and protein. (Gene Ontology, GO_0043205)
